# UCCUUCA

Organism: Mus musculus
Source: miEAA, miRBase Seed family mature

microRNAs (1):
mmu-miR-712-5p
